Organism: Homo sapiens
Source: Probes & Drugs

Targets (6):
- FTL (ferritin light chain): biochemical pActivity 4.5
- HTT (huntingtin): biochemical pActivity 4.65
- NPSR1 (neuropeptide S receptor 1): biochemical pActivity 5.4
- RORC (RAR related orphan receptor C): biochemical pActivity 5.92
- SKA: biochemical pActivity 5.43
- SMN1 (survival of motor neuron 1, telomeric): biochemical pActivity 5.45

Compound: WAY-278476
